hsa-let-7f
Homo sapiens, Harmonizome dataset TargetScan Predicted Conserved microRNA Targets

Link: http://www.targetscan.org/cgi-bin/targetscan/vert_70/targetscan.cgi?mirg=hsa-let-7f
Set type: microRNA
Association: target gene-microRNA associations predicted using conserved miRNA seed sequences
Measurement: association by computational motif search

Genes (1063):
ERCC6, DNA2, FIGNL2, COIL, GNPTAB, LRIG3, LRIG2, MAP4K3, TRIM71, ZNF341, TGFBR1, THRSP, ACVR1C, THAP9, KHNYN, ZNF583, ZNF322, SLC35D2, MRS2, ARHGEF38, LIN28B, HIF1AN, GDF6, C9orf40, CPEB1,
SRD5A3, DDI2, DPH3, COL1A2, APBB3, DORIP1, DVL3, C8orf58, ADAMTS8, PXT1, KCNJ11, HMGA2, MED8, HAND1, BRF2, ZNF347, RPUSD3, RAMAC, ADRB2, YOD1, MED28, FRAS1, CEMIP2, CNTRL, GJC1,
SERF2, CD200R1, IGSF1, KCTD21, AHCTF1, UHRF2, CCNF, STX3, CASP3, DDX19A, DDX19B, POLR2D, TRMT13, ACSL6, SEMA4F, ZNF197, PLA2G3, RNF170, USP12, RRM2, MSR1, MAPK6, CPA4, BRWD1, SYNC,
ARHGAP28, NEK3, GEMIN7, MAP3K1, ZFYVE26, LIPT2, SNX6, PALD1, OLFM4, ATPAF1, CCL7, SLC5A9, TGFBR3, TMEM234, CCR7, COL3A1, CDC34, ACTR10, NAP1L1, CCNJ, TTC31, GALNT1, TNFSF9, BEGAIN, KLHDC8B,
SMIM3, XKR8, QARS, NPHP3, PLEKHG6, LSM11, SFT2D3, DPP3, CDV3, TBKBP1, AMT, SCN11A, SCD, NGF, FZD4, UFM1, PEX11B, USP38, ZNF879, FBXL12, UTRN, IGF2BP3, SMUG1, ZNF202, PLEKHG7,
COL4A6, KLHL31, FIGN, SLC25A18, SUB1, CEP135, CLDN12, GCNT4, PLXNC1, CLP1, B3GNT1, PRTG, SLC30A6, CYB561D1, FGD6, SMARCAD1, ABCC5, E2F5, FAS, SLC60A1, TAF9B, PLEKHA8, PDPR, IL13, RASGRP1,
SLC52A3, EDN1, POLL, ST8SIA1, CCDC71L, CLCN5, TTLL4, PRMT2IP, SLC20A1, CTHRC1, ARID3B, WIPI2, ZNF689, FRMD4B, PRPF38B, SEMA4C, DLGAP4, ABCB9, KLHL6, PAG1, ZNF473, PLXND1, SLC66A1, IGF2BP2, SLC25A27,
PIGA, PUDP, TRANK1, HDX, SLC12A9, MGAT4A, CLDN16, SYNCRIP, GNG5, ZC3H3, WARS2, IQCB1, SIRAL2, IRS2, CRCT1, RSPO2, NDST2, ADAMTS15, TXLNG, NHLRC3, GPCPD1, BZW1, LINGO1, COL14A1, DMD,
CPM, RIOK3, GALE, TP53, OSMR, LPGAT1, SMC1A, ZNF354A, PPT2, LIPH, PPP1R15B, ESPL1, RANBP2, DAGLA, ELP1, AURKB, IGDCC3, GATM, GALC, PRDM2, INTS2, BACH1, EIF4G2, PTAFR, STK40,
ZNF280B, RDX, DTX2, RNF20, IMPG2, TMPRSS2, SYT7, XK, RUFY2, FGF11, ZNF566, ANKRD49, ATP2A2, DNAJA2, ATP8B4, NME6, NRAS, NKAPD1, BACE2, LORICRIN, GAS7, INTS6L, ADRB1, NTN1, STEAP3,
RFX6, HMGA1, NNT, ZSWIM5, PGRMC1, RBMS1, FASLG, MASP1, ADRB3, BZW2, CDH22, CEP120, HTR1E, HOXD1, ATOSB, LIN28A, GXYLT1, LAMP2, IGDCC4, FNDC3A, PARD6B, ICOS, TRIM41, PARM1, GAN,
ZNF200, ZBTB5, PDE12, CHUK, OPA3, GRID2IP, KCTD17, FBXO32, RUFY3, RNF5, TMEM143, MDM4, GFOD1, KATNAL1, PARP8, GYG2, RGS6, SLC22A23, ISLR, HIF3A, CYP19A1, MXD1, BIN3, SLC10A7, CDKN1A,
TTLL6, C3orf52, USP24, KMT2D, SWT1, MICAL3, RIMOC1, GPR132, SEMA4G, LTN1, POTEM, AFF2, NOL4L, RGS16, NUP98, SOWAHA, GLRX, SLC25A24, EIF2S2, RBM38, PBX1, MYO1F, ARHGEF15, LCORL, DHX57,
SLC5A6, RAB11FIP4, TRABD, EEA1, VCF1, STARD13, USP32, CD86, PLEKHH1, CCNY, NKD1, NXT2, EDEM3, DPF2, DMP1, WDR37, ACTA1, GIPC1, SPRYD4, FNIP1, TARBP2, KLHL23, SNX16, PHOSPHO2-KLHL23, LGR4,
DNAJC1, AVEN, E2F6, OPRM1, FAM135A, EFHD2, PIK3IP1, PBX3, SLC2A12, OSBPL3, PLEKHO1, RTCA, PLPP6, XRN1, COL24A1, TGDS, MARS2, TMEM65, ABHD17C, GDPD1, MYCN, ARL4D, PRSS22, ATG4B, SFMBT1,
SLAMF6, PM20D2, ANKRA2, GTF2I, BTBD3, RBFOX1, AMER3, GALNT15, RBFOX2, ENTREP2, LBR, SCYL3, ANKRD28, ERGIC1, SEC14L1, ZPLD1, CANT1, SMAP2, STIMATE, B3GAT3, ZNF641, FAXC, S100A8, CCL3, DDN,
GPR156, USP6, KCTD16, AEN, TMPPE, EPHA4, ZNF784, MAP4K4, CTPS1, PRKAA2, DCUN1D3, NME4, NDST3, SLC16A14, HABP4, TRHDE, GAREM1, ACER3, RAG1, SLC31A2, SSH1, HIC2, ATXN7L2, WASL, CACNG4,
YIPF1, RAB3GAP2, MEIS2, SLC38A9, PDP2, KATNBL1, CHSY3, FOXP2, CPD, SNAI3, ANKRD46, CHD4, SESTD1, B3GNT7, SENP5, PLD5, SLC6A1, PAK1, CGNL1, GREB1, THOC2, BEND4, SYT1, ERO1A, PKIA,
CYP46A1, CMTM6, GOLT1B, ARL6IP6, GALNT2, RDH10, RCN1, COL15A1, SENP2, GPR26, CRBN, NTRK3, DUSP1, KCNQ4, BTBD9, NIPAL4, LY75, GHR, NEFM, TSPEAR, SBNO1, AKAP6, TAB2, ADIPOR2, NID2,
HOXA9, SLC4A4, PMAIP1, SLC6A15, UHRF1, IGF2BP1, GRPEL2, IL6R, TSC22D2, ARK2C, ELF4, PLCXD3, NYNRIN, IGF1R, THBS1, DUSP4, KLF9, GPAT4, FNDC3B, SNX1, GABRA6, PPARGC1B, SOX6, TIMM17B, COL1A1,
EEF2K, FARP1, NPEPL1, STARD3NL, ALKBH1, POLR3D, AGO4, HBEGF, CCDC141, UTP15, COL4A2, NIPA1, AASS, MFSD8, PPP2R2A, GK5, SYT2, LMX1A, SOX13, ADAMTS5, UBXN4, ACVR2A, SEC31B, RALB, ZFYVE16,
ZNF710, MLLT10, CAPN3, CPEB2, PHACTR2, KIFC2, CDC25A, EGLN2, ZNF644, SNAP23, COL4A1, BCAP29, MBD2, IL6, ABCC10, TSPYL5, CDCA8, UBE2G2, BCL2L1, GRK3, STRBP, CPED1, RALGPS1, PTPRU, DLST,
HELZ, ABL2, HDLBP, DCAF15, RNF7, SLC16A9, SLF2, MEX3A, POGLUT1, SEMA3F, EOGT, TRMT1L, ELOVL4, RTL9, TSC1, TET2, LIMD2, DENND11, SLC25A4, USP44, SUCLG2, POGZ, EPHA3, IL10, GRIK2,
MED6, DNAAF9, PBX2, SLC30A4, RNF44, ARHGEF7, E2F2, PTPRO, CHRD, ACER2, STARD9, TRPM6, GNAT1, TLNRD1, CBX2, OLR1, COL5A2, RNF38, SDK1, ARRDC4, CEP20, SLC16A10, STXBP5, POU2F2, ENTPD7,
ULK2, AGO1, CLASP2, EZH1, VPS26B, AKAP19, AKT2, SLC46A3, COL4A5, ARL5A, CNOT2, MEIS3, SMARCC1, AGO3, CERCAM, LIMK2, LOXL4, UGGT1, CAP1, ZNF697, CALN1, PRR18, SH2B3, NLK, USP47,
CEP85L, MOB4, HSPE1-MOB4, SWSAP1, RAB22A, SP8, ZCCHC3, GOLGA7, YPEL2, NRARP, ANGPTL2, CDK14, KREMEN1, DYRK1A, RTKN, MGA, P2RX1, CBX5, TMEM121B, HTR4, VASH2, GNAL, LCOR, DCUN1D2, CCNJL,
AFDN, NEXMIF, NAA30, DLC1, GPR137, TIA1, SULF2, RORC, DYRK2, CPSF4, SPINDOC, IKBKE, BTG2, VSNL1, PLD3, RICTOR, MTUS1, SEC14L5, BRD3, STAB2, TPP1, IKZF2, MATCAP1, HAS2, ACVR1B,
CD200, IDH2, SKIDA1, CCND2, TMEM135, BRWD3, FZD3, ADAMTS1, CRTAP, SLC31A1, LMLN, MEF2C, PPARGC1A, AP1S1, GDAP2, ARHGAP20, PALM3, PAPPA, TMC7, NOVA1, DSG3, USP21, VAV3, COL9A3, PCDH19,
PTAR1, SNN, FAM234B, MDFI, TUSC2, PCGF3, ETNK2, ARID3A, LRFN4, INO80D, TMEM41A, ZNF512B, TMOD2, POC1B-GALNT4, CACFD1, PSORS1C2, MMP11, GALNT4, MAP3K2, SPEG, SLC9A9, TBX5, SRGAP3, VGLL3, CALM1,
CTSC, ITGB3, RB1, CTNS, MAPK11, PDGFB, DZIP1, BTF3L4, SLC37A4, PNKD, CACNA1I, TMEM26, STK24, CPEB3, UNC5A, SLCO5A1, CTIF, BLOC1S5, CRB2, PLAGL2, PANX2, YTHDF3, CERS2, SULF1, NSD1,
COL11A1, ZKSCAN5, LRATD2, SBK1, FGF5, TASOR, IGF1, ERCC4, INPP5A, LOXL3, MYRIP, STRN, GOPC, SEC24C, ZNF24, RBMS2, RAB40C, TRIB1, LDB3, SREK1, IRGQ, DCAF8, HOOK1, KCNC1, MYCL,
TRIB2, TXLNA, SOCS4, CASKIN1, STYX, STX17, ITGB8, DAPK1, DKK3, DNAJB9, BSN, RRAGD, AMMECR1L, TMPO, NOS1, SREK1IP1, LEPROTL1, SYT11, AMOT, ARMC8, FBXL19, NCOA3, TECPR2, ARPP19, PXDN,
ADAMTS14, MON2, HECTD4, FAM43A, TSPAN2, ATP7B, TET3, BCAT1, GABPA, MTDH, MIB1, CCNT2, CHST3, NKIRAS2, TMED5, SMAD2, CEBPD, MFAP3L, RNF8, RPS6KA3, ATF7, TNFRSF1B, GSG1L, DENND6A, SH3RF3,
MARCHF9, PACS2, CDK6, CEP164, WNK3, ZNF275, TEAD3, SPATA2, MIEF1, GAB2, UBFD1, RAB8B, RRP1B, ATG16L1, TTL, KCNC4, SIM2, SRGAP1, OTUB2, KIF1B, LRRC10B, SMCR8, LBH, LRRC8B, IFNLR1,
ZNF81, INSR, APBA1, CDC14B, PLXNA4, CRY2, DUSP16, NEMP1, RAB15, ZNF652, BLOC1S6, SAMTOR, SECISBP2L, CHD7, CHD9, TNFAIP3, SYNJ2BP, CCND1, DUSP9, DUSP7, SLC45A4, MYCBP, PTP4A2, SLC7A14, PYGO2,
MOSMO, CACNA1D, EPB41, MLXIP, ZBTB10, FKBP10, RIMKLA, ITGA11, SNX30, CDC42SE1, PLA2G15, TAOK1, FHIP2B, MTMR12, C1GALT1, CPEB4, NRK, SPTBN4, DOCK3, BCL7A, TTC39C, ATXN7L3, PTPRD, L2HGDH, HK2,
KLF8, YAF2, IPO9, A1CF, SLC30A7, PPTC7, LUC7L3, FREM2, USP20, TRIM67, CCDC93, MEGF11, PHF8, SLC8A2, NCOR1, BAHD1, MTMR3, NLN, TRIOBP, HS2ST1, HOXC11, SPCS3, WNT1, NCOA1, CSRNP3,
ZNF362, PRDM1, LIMD1, PPP1R16B, MTPN, FOXP1, FRS2, RASL10B, EDA, NHLRC2, SCN4B, LRRC20, MAPK9, SPIRE1, TSPAN18, UCHL5, ZNF516, PRRX1, NEDD4L, IGLON5, GABBR2, CD276, ZSWIM4, ONECUT2, HIC1,
ZBTB39, MBTPS2, APC2, DTX4, HCFC2, SLC1A4, NUMBL, CBFA2T3, PURB, KIAA0930, ELK4, DICER1, ATP2B4, PRR14L, MYO5B, HIPK2, RUNX1T1, KPNA4, SOST, ETNK1, SCRT2, DNAL1, TEX261, FBXO45, ICMT,
CASK, DPYSL3, ASPNAT, NAPEPLD, CHIC1, KCMF1, APPBP2, CBL, SURF4, SCN5A, ATG9A, PPARA, BNC2, ADCY9, ACVR2B, RNMT, B3GAT1, CYTH3, SMIM13, MAPK1IP1L, CUX1, PHC3, BLTP3A, C1orf21, VANGL2,
ZNF740, ASPHD2, DIPK2B, SLC4A7, PGM2L1, CACNA1E, MNT, HLF, PEG10, LDLRAD4, CNOT6L, SCARA3, MOB3B, ALPK3, H2AZ2, ANKRD12, ZMAT3, POU2F1, DLGAP1, PITPNM3, CALU, PCYT1B, TMTC3, ATAD2B, FOXN3,
TMEM178B, GRIN3A, KPNA1, ARFGEF3, ATXN1L, ATXN7L3B, SAMD12, VCPIP1, DCX, MAP3K3, SGCD, TOR1AIP2, GNS, EGR3, KIAA1549, XYLT1, PRKAB2, ST3GAL1, SOCS7, MGLL, UBN2, ANKFY1, RIMS3, TOB2, NMNAT2,
SAP30L, OTUD3, ANKRD52, AP4E1, MEF2D, AKAP5, SCUBE3, ZNF282, AAK1, BBX, KCTD10, ANKRD33B, MVB12B
